# PMC102186__F9

Organism: Homo sapiens
Source: Harmonizome dataset PFOCR Pathway Figure Associations 2023
Set type: pathway

Ras-mediated signaling pathways (Pathway Figure Optical Character Recognition, )

Genes (7):
ATF2, ELK1, NRAS, RAC1, RAF1, RHOA, SRF

Study: PMC102186
Link: https://pfocr.wikipathways.org/figures/PMC102186__F9.html
